SLC35F3
Homo sapiens, miEAA, miRTarBase mature

microRNAs (3):
hsa-miR-124-3p, hsa-miR-192-5p, hsa-miR-215-5p
